# cellular hyperosmotic response

Organism: Candida tropicalis MYA-3404
Source: Gene Ontology annotations
Aspect: biological process
Evidence codes: IEA electronic annotation

Any process that results in a change in state or activity of a cell (in terms of movement, secretion, enzyme production, gene expression, etc.) as a result of detection of, or exposure to, a hyperosmotic environment, i.e. an environment with a higher concentration of solutes than the organism or cell.

Genes annotated directly (3):
- PBS2 (mitogen-activated protein kinase kinase): acts upstream of or within, IEA
- SKN7 (kinase-regulated stress-responsive transcription factor): acts upstream of or within, IEA
- STE11 (mitogen-activated protein kinase kinase kinase): acts upstream of or within, IEA

Further genes annotated to more specific terms (1):
HOG1

Identifier: GO:0071474
Synonyms: cellular HOG response; cellular hypertonic response; cellular response to hypertonicity
Parent terms: is a hyperosmotic response; is a cellular response to osmotic stress
Child terms with annotated genes: intracellular accumulation of glycerol (1)
